Relations of Homo sapiens SLITRK1 in MSigDB transcription factor motif sets, through Pathway Commons

SLITRK1 has its expression controlled by AHR; AR; ATP12A; CRX; ELK1; ESRRA; ETS1; FOXM1; FOXO4; HMGA1; HMX1; HOXA4; KAT2B; LEF1; MAZ; MEF2A; NR6A1; ONECUT1; PAX4; PITX2; POU1F1; POU3F2; PTF1A; RUNX1; SF1.
SLITRK1 has its expression controlled by SOX9; SPZ1; TP53; VSX1.